# isolated cryptophthalmia

Organism: Rattus norvegicus
Source: Alliance of Genome Resources disease annotations
Evidence codes: IEA electronic annotation

A cryptophthalmia characterized by absence of the eyelids with skin covering the eye and often an underlying malformed eye.

Associated genes (1):
- Frem2 (FRAS1 related extracellular matrix 2): implicated via orthology, IEA based on FREM2 (Hsa), Frem2 (Mmu)

Identifier: DOID:0111717
Synonyms: CRYPTOP; Cryptophthalmos with Microphthalmia and Peters Anomaly; isolated unilateral or bilateral cryptophthalmos; simple ankyloblepharon
Parent terms: is a cryptophthalmia
